HOXC13 (homeobox C13)
Homo sapiens, ChEA3 tissue library, adipose

Content: genes co-expressed with the factor in samples of this tissue

Co-expressed genes (300):
MDK, HOXC12, C1QL1, FAM43B, MCIDAS, EN2, MEIOB, MGAT5B, NEFH, PAGE1, GAGE2A, GAGE12C, GAGE12D, STMN3, GAGE2E, GAGE13, GAGE12F, GAGE12G, MAGEA6, MAGEC2, IGHVII-44-2, MAGEA1, TYRP1, MAGEA12, NPBWR1,
MAGEA2B, MAGEA3, CIMIP2C, DSCR4, CSAG1, COLEC10, PRAME, FAM133A, MAGEA11, CTD-2134P3.2, IGHV7-40, PKM, CT45A10, SPANXD, CT45A1, TRAF2, RP11-402P6.12, CSAG2, KRT81, PASD1, TUFMP1, SPANXB1, AC006987.6, CBX2, RALY,
GDF1, NKX2-6, CT45A3, SPANXC, CT83, FOXR2, GAGE12J, TSPY5P, DRD2, ACOT7, MAGEA10, TGM2, EPOP, RP11-167P23.2, RXFP3, TOX2, MAGEC1, HINT1, SPANXA1, SPANXA2, GBX1, L1CAM, HOXC11, ALX4, FZD9,
RP11-215A19.2, CYP26A1, GBX2, CYP2S1, CSAG4, RP11-114H23.3, TP53TG3C, TRPA1, CT45A5, ELOVL2, HTR7, SLC27A6, CENPH, OOEP, GAGE1, TPTE, TUBB4B, LHX1, IGHVII-33-1, VENTXP5, DNER, MRPL45P1, SYNGR3, SAGE1, LYPD6B,
TUBA3C, PRDM13, GAGE10, KIF20A, MAP7D2, DSCR8, CACNG6, COX6CP13, MAGEA2, NPTX1, NKX2-4, CD44, MRPL12, HOMER2P1, LZTS1, NR1H4, FTLP12, CH17-53B9.2, ESX1, ENO1, TUBB, RMI2, CDK2AP2, RP11-570J4.1, NECTIN1,
EEF1A2, CFHR4, IGHVIII-38-1, CITED4, TDRD9, ROMO1, RHOBTB3, CHCHD2, HPCAL1, CMC4, CDC25C, HS6ST3, AC103563.3, IGHV3-36, MYBL2, TAF6, CCNB1, SNRPC, MAD2L2, ETV4, ADRA1D, NDUFS6, POLR2L, DEPDC1B, GAPDHP14,
ITGA3, TMEM82, NLRP4, REPIN1, KRT86, AVP, NELFE, WDR5, PLEKHG4B, TEX13C, POMC, FBXL21P, SNRPB, C1QL4, PIEZO2, TPX2, CT47A7, NDUFA8, KLF14, NDUFC1, UGT3A2, TOP2A, TFAP2A, DCTPP1, SSX6P,
DHDH, CCDC137, ENPP7, UBE2C, F12, TMUB1, RPS20P35, PLPP7, FAM50B, DECR2, BAD, ICAM1, POLR2J, DLX4, RPLP1, DYNLRB1, CIMAP1D, RP1-273G13.2, SAMD1, ETV2, GTSF1, SLC25A24P2, CDK16, AC133551.1, TSR3,
SEPTIN4, CHCHD10, B4GALT2, DLL3, RTL8A, RNASEK, NDUFB7, E2F1, SSNA1, HMBS, KIF4A, DUX4L35, CCNJL, TMEM11, TRAPPC6A, NXT1, GPR19, IGSF3, UQCR11, NPY, ATP5F1D, DUSP4, PFN1, MESP2, FAM222A,
TMEM106C, GPKOW, SF3B4, CDCA5, OSMR, EMD, RFC2, AK2, RNF212, FAM8A2P, MRM1, APOBEC3B, PRPF19, TUBG1, PDAP1, TK1, LSM2, HSP90AB1, PODXL2, RP11-313M3.1, CIAO2B, ECI1, CXorf49, CXorf49B, CCDC124,
AHSA1, MRPS26, EEFSEC, MRPL38, ASF1B, CCNO, CCNB2, SMIM45, ACY3, FAM20C, RP11-408E5.4, SLC2A4RG, SACK1D, DLK1, CEACAM18, C1orf56, KIF22, TEX19, ZNF768, CERS1, AURKAIP1, COX5A, UCK1, TMEM250, POLR2I,
EMC6, QRFPR, NSUN5, MDH2, ABCC4, GPX1, TMEM121, TNIP2, FAM167B, CYB5B, NDUFB10, FOXRED2, RIBC2, CFAP90, DYNC2I2, DUSP14, SMIM1, MZT2B, TNFSF11, FOXM1, TOLLIP, RELA, MIEN1, PAXX, MMP17
